Organism: Homo sapiens
Source: Enrichr library Jensen COMPARTMENTS
Set type: proteins located in a subcellular compartment
Resource: http://compartments.jensenlab.org/

Genes (71):
- SENP6 (SUMO specific peptidase 6)
- PPP4R3B (protein phosphatase 4 regulatory subunit 3B)
- RIMS1 (regulating synaptic membrane exocytosis 1)
- MAP4K2 (mitogen-activated protein kinase kinase kinase kinase 2)
- HEY2 (hes related family bHLH transcription factor with YRPW motif 2)
- ADGRL4 (adhesion G protein-coupled receptor L4)
- SMN1 (survival of motor neuron 1, telomeric)
- BTK (Bruton tyrosine kinase)
- TCAP (titin-cap)
- UGT1A4 (UDP glucuronosyltransferase family 1 member A4)
- MMP20 (matrix metallopeptidase 20)
- ARF4 (ARF GTPase 4)
- PI3 (peptidase inhibitor 3)
- LEP (leptin)
- LARP7 (La ribonucleoprotein 7, transcriptional regulator)
- NPTXR (neuronal pentraxin receptor)
- PIK3CG (phosphatidylinositol-4,5-bisphosphate 3-kinase catalytic subunit gamma)
- GSC2 (goosecoid homeobox 2)
- SLC35A2 (solute carrier family 35 member A2)
- ANLN (anillin, actin binding protein)
- UGT2B7 (UDP glucuronosyltransferase family 2 member B7)
- NFIC (nuclear factor I C)
- MTHFR (methylenetetrahydrofolate reductase)
- AOC3 (amine oxidase copper containing 3)
- TPM1 (tropomyosin 1)
- VPS13B (vacuolar protein sorting 13 homolog B)
- CLPP (caseinolytic mitochondrial matrix peptidase proteolytic subunit)
- SRI (sorcin)
- PPP4R3A (protein phosphatase 4 regulatory subunit 3A)
- SENP7 (SUMO specific peptidase 7)
- SSPN (sarcospan)
- HMGA1 (high mobility group AT-hook 1)
- SEC63 (SEC63 protein translocation regulator)
- UGT1A9 (UDP glucuronosyltransferase family 1 member A9)
- EXOC4 (exocyst complex component 4)
- MAML1 (mastermind like transcriptional coactivator 1)
- UGT1A6 (UDP glucuronosyltransferase family 1 member A6)
- SEPTIN7 (septin 7)
- CYP7A1 (cytochrome P450 family 7 subfamily A member 1)
- CDC14A (cell division cycle 14A)
- PYDC1 (pyrin domain containing 1)
- HEYL (hes related family bHLH transcription factor with YRPW motif like)
- SNX4 (sorting nexin 4)
- MOCS2 (molybdenum cofactor synthesis 2)
- CD40LG (CD40 ligand)
- CCL27 (C-C motif chemokine ligand 27)
- SDF4 (stromal cell derived factor 4)
- MND1 (meiotic nuclear divisions 1)
- SNAP25 (synaptosome associated protein 25)
- GDF15 (growth differentiation factor 15)
- TRPV5 (transient receptor potential cation channel subfamily V member 5)
- UGT1A1 (UDP glucuronosyltransferase family 1 member A1)
- TRPV6 (transient receptor potential cation channel subfamily V member 6)
- CLPX (caseinolytic mitochondrial matrix peptidase chaperone subunit X)
- UGT1A3 (UDP glucuronosyltransferase family 1 member A3)
- UBL4A (ubiquitin like 4A)
- MEI1 (meiotic double-stranded break formation protein 1)
- AMELY (amelogenin Y-linked)
- PLEK (pleckstrin)
- CRYGD (crystallin gamma D)
- VPS13A (vacuolar protein sorting 13 homolog A)
- BCS1L (BCS1 ubiquinol-cytochrome c reductase complex chaperone)
- EXOC6 (exocyst complex component 6)
- MRTFA (myocardin related transcription factor A)
- DYSF (dysferlin)
- KLHL27 (kelch like family member 27)
- DHDDS (dehydrodolichyl diphosphate synthase subunit)
- VTI1B (vesicle transport through interaction with t-SNAREs 1B)
- NSF (N-ethylmaleimide sensitive factor, vesicle fusing ATPase)
- EXOC1 (exocyst complex component 1)
- FHL1 (four and a half LIM domains 1)

Set: ascospore-type prospore
